# CD4-positive, alpha-beta T cell differentiation

Organism: Mus musculus
Source: Gene Ontology annotations
Aspect: biological process
Evidence codes: IMP mutant phenotype

The process in which a relatively unspecialized T cell acquires specialized features of a mature CD4-positive, alpha-beta T cell.

Genes annotated directly (6):
- Nkx2-3 (NK2 homeobox 3): acts upstream of or within, IMP (occurs in small intestine) PMID:10926756
- Armc5 (armadillo repeat containing 5): acts upstream of or within, IMP (occurs in CD4-positive, alpha-beta T cell; results in development of T-helper 1 cell) PMID:28169274; IMP (occurs in CD4-positive, alpha-beta T cell; results in development of T-helper 17 cell) PMID:28169274
- Braf (B-Raf proto-oncogene, serine/threonine kinase): acts upstream of or within, IMP PMID:23334952
- Rsad2 (radical S-adenosyl methionine domain containing 2): involved in, IMP PMID:19047684
- Pax1 (paired box 1): acts upstream of or within, IMP (occurs in thymus; results in acquisition of features of CD4-positive, alpha-beta T cell) PMID:16093716
- Satb1 (special AT-rich sequence binding protein 1): acts upstream of or within, IMP (occurs in thymus; results in acquisition of features of CD4-positive, alpha-beta T cell) PMID:10716941

Further genes annotated to more specific terms (59):
- Lef1 (lymphoid enhancer binding factor 1)
- Sema4a (sema domain, immunoglobulin domain (Ig), transmembrane domain (TM) and short cytoplasmic domain, (semaphorin) 4A)
- Pdp2 (pyruvate dehydrogenase phosphatase catalytic subunit 2)
- Gata3 (GATA binding protein 3)
- Cracr2a (calcium release activated channel regulator 2A)
- Relb (Relb proto-oncogene, NFKB subunit)
- Stat6 (signal transducer and activator of transcription 6)
- Tox (thymocyte selection-associated high mobility group box)
- Il4 (interleukin 4)
- Pik3r1 (phosphoinositide-3-kinase regulatory subunit 1)
- Kmt2a (lysine (K)-specific methyltransferase 2A)
- Men1 (multiple endocrine neoplasia 1)
- Tmem98 (transmembrane protein 98)
- Tgfb1 (transforming growth factor, beta 1)
- Il21 (interleukin 21)
- Ly9 (lymphocyte antigen 9)
- Gpr183 (G protein-coupled receptor 183)
- Jak2 (Janus kinase 2)
- Pla2g2d (phospholipase A2, group IID)
- Ifitm2 (interferon induced transmembrane protein 2)
- Il12a (interleukin 12a)
- Rc3h1 (RING CCCH (C3H) domains 1)
- Foxp1 (forkhead box P1)
- Il12b (interleukin 12b)
- Nfkbiz (nuclear factor of kappa light polypeptide gene enhancer in B cells inhibitor, zeta)
- Ifitm3 (interferon induced transmembrane protein 3)
- Il6ra (interleukin 6 receptor, alpha)
- Irf4 (interferon regulatory factor 4)
- Foxp3 (forkhead box P3)
- Il6 (interleukin 6)
- Gadd45g (growth arrest and DNA-damage-inducible 45 gamma)
- Ascl2 (achaete-scute family bHLH transcription factor 2)
- Il10 (interleukin 10)
- Tbk1 (TANK-binding kinase 1)
- Rora (RAR-related orphan receptor alpha)
- Atp7a (ATPase, copper transporting, alpha polypeptide)
- Mtor (mechanistic target of rapamycin kinase)
- Tbx21 (T-box 21)
- Otud5 (OTU domain containing 5)
- Slamf6 (SLAM family member 6)
- Hmgb1 (high mobility group box 1)
- Ctsl (cathepsin L)
- Ptger4 (prostaglandin E receptor 4 (subtype EP4))
- Il18r1 (interleukin 18 receptor 1)
- Entpd7 (ectonucleoside triphosphate diphosphohydrolase 7)
- Fut7 (fucosyltransferase 7)
- Stat4 (signal transducer and activator of transcription 4)
- Bcl3 (B cell leukemia/lymphoma 3)
- Batf (basic leucine zipper transcription factor, ATF-like)
- Rorc (RAR-related orphan receptor gamma)
- Ncor1 (nuclear receptor co-repressor 1)
- Icos (inducible T cell co-stimulator)
- Rc3h2 (ring finger and CCCH-type zinc finger domains 2)
- Il12rb2 (interleukin 12 receptor, beta 2)
- Myb (Myb proto-oncogene, transcription factor)
- Icosl (icos ligand)
- Stat3 (signal transducer and activator of transcription 3)
- Il12rb1 (interleukin 12 receptor, beta 1)
- Spn (sialophorin)

Identifier: GO:0043367
Synonyms: CD4-positive, alpha beta T cell differentiation; CD4-positive, alpha-beta T lymphocyte differentiation; CD4-positive, alpha-beta T-cell differentiation; CD4-positive, alpha-beta T-lymphocyte differentiation
Parent terms: is a CD4-positive, alpha-beta T cell activation; is a alpha-beta T cell differentiation
Child terms with annotated genes: CD4-positive, CD25-positive, alpha-beta regulatory T cell differentiation (6); T-helper cell differentiation (53); CD4-positive, alpha-beta T cell lineage commitment (17)
